GOBP_REGULATION_OF_MAST_CELL_APOPTOTIC_PROCESS
Mus musculus, MSigDB 2026.2.Mm, GO biological process

regulation of mast cell apoptotic process

Exact source: GO:0033025

Members (5):
- Fcer1g (Fc receptor, IgE, high affinity I, gamma polypeptide)
- Kitl (kit ligand)
- Adam17 (a disintegrin and metallopeptidase domain 17)
- Stat5a (signal transducer and activator of transcription 5A)
- Il3 (interleukin 3)
